Gene list: IL13R -> STAT Signaling
Species: Homo sapiens
Database: Enrichr library Elsevier Pathway Collection
Set type: genes taking part in a curated pathway
Resource: http://www.transgene.ru/disease-pathways/

Genes (9):
- JAK1 (Janus kinase 1)
- STAT1 (signal transducer and activator of transcription 1)
- STAT3 (signal transducer and activator of transcription 3)
- IL13 (interleukin 13)
- IL13RA1 (interleukin 13 receptor subunit alpha 1)
- TYK2 (tyrosine kinase 2)
- STAT5A (signal transducer and activator of transcription 5A)
- IL4R (interleukin 4 receptor)
- STAT5B (signal transducer and activator of transcription 5B)
